Organism: Homo sapiens
Source: ChEA3 tissue library, prostate
Content: genes co-expressed with the factor in samples of this tissue

Co-expressed genes (300):
RP1-85D24.1, AC011998.2, RP11-348H3.5, OR2AM1P, RP11-174C7.1, OR5D16, RARRES2P2, MTND4LP12, RP11-168P6.2, RP11-399F4.1, RPS26P30, SIGLEC21P, RP11-453D21.1, TRIAP1P1, RP11-421B23.2, RP11-91I11.1, OR5M5P, TAAR5, ADIPOR1P1, SOCS5P3, RP11-404J24.1, RP11-436P7.2, MTCO1P31, BUD31P1, CTD-2356P16.6,
RP11-118H4.3, PRR9, RP11-397G17.1, RPL22P22, GRPEL2P3, KRTAP20-3, AC004159.1, DEFB121, ACTR6P1, FOXR1, RP11-1030E3.2, RPS26P55, OTOS, SS18L2P1, GSX2, YRDCP3, RP11-498M14.1, MTCO3P28, CTC-327F10.1, RP11-723C11.2, RP11-757O6.7, DAO, TOMM22P3, CLUHP1, RP11-23A22.1,
KRTAP10-6, AC016908.1, DUX4L4, OR10P1, CARD18, CTC-360J11.5, KRTDAP, RP11-272P10.3, RP11-3L10.3, OR7H1P, IQCF2, RP11-158C21.3, CTD-2008O4.1, RP1-31B8.1, AGGF1P7, OR11H1, RP5-998G20.1, RSPH6A, FGFR3P6, SPCS2P1, C10orf120, CTD-2623H2.7, NDUFA5P5, BRIX1P1, RP11-240G22.1,
RP11-375N15.1, RP11-14C10.2, FAM25G, CTC-457E21.5, CUL1P1, KIF18BP1, OR5D14, CTD-2552B11.3, DSG1, RP11-420H19.3, RP11-215I16.1, ATP5PDP3, COQ10BP2, REXO1L8P, RP11-583F24.5, OR4C2P, AC007326.9, KRTAP10-7, RP11-81M19.3, RP11-414H17.2, RP1-85D24.3, ZNF736P11Y, BNIP3P19, TEKTIP1, UBDP1,
RP11-745K9.2, KRT27, OR10X1, RP11-124D2.1, AC012075.1, OR8J3, YBX2P1, TRBV7-1, RP11-460N20.3, SPACA1, ABHD17A, RP11-380N8.6, SMPD4P2, TNRC18, RP11-159H3.1, CTD-2651B20.4, RP11-184C23.4, CTSLP6, RP11-558O12.1, RP11-19P22.7, RP11-46P12.1, NTF6G, RPL7AP73, DPY19L2P5, CYP2A7P1,
KIR3DP1, CIC, OR8I2, PPIAP27, ARMS2, GS1-466O4.3, KRTAP9-2, ITPKA, HMGB1P42, AC006022.4, LELP1, HMGN2P22, IGKV1OR2-3, RP11-178C3.8, OR6T1, TXNP2, NKX2-8, RPL35AP18, VN1R25P, RPS24P1, LACTBL1, CIR1P3, RP11-21C4.4, WFDC9, INPP5E,
RP11-813B8.1, AF238380.8, FTLP13, LSS, RPS2P24, ECEL1P3, RPS3AP32, VN1R69P, LL22NC03-30E12.10, AP000244.11, KIFC3, AC096664.2, COX6A1P3, DMWD, IGHVIII-2-1, C22orf31, RP11-644F5.17, IGKV2-14, RP11-510I6.3, ANKRD9, IL9, CDKN2A, CICP13, RP11-548K12.7, C1QL2,
SPRR1B, RP11-46D6.5, KIR2DS2, RPL21P112, KB-1410C5.4, CTC-457E21.4, SCX, RP11-816B4.1, UGT2A3P7, TAF9P1, TAF9P2, RP11-265D19.7, OR8K3, GNPATP, MAFK, FMNL1, RPL7P20, IRF2BP1, BPIFB3, SPRR1A, RP4-620E11.5, FGFR3P1, OR6C75, RP11-204E4.4, CEP170B,
RP4-630C24.1, LOC440461, TMPRSS9, LHB, C19orf33, RP11-316M21.9, RANP2, RP13-395E19.2, EIF4A2P5, CH17-8C20.4, RP11-347H15.3, CAPN15, RP11-368P15.1, OR6M2P, OR2B3, SKP1P3, RP11-151H2.1, CTD-2194F4.2, SLC9A3, UTS2R, CT476828.20, FGF4, SC22CB-1E7.1, TPGS1, AC079767.3,
KRTAP26-1, RP11-572H4.1, CTD-2619J13.1, CEBPB, RP11-388M20.7, RP11-293F5.8, XTBD1P3, RP1-43O17.1, OR5M13P, CTD-2105E13.6, TRAV36DV7, RPL38P3, DUX4L21, CTB-60B18.23, UBL5P2, LIPI, DND1P1, RP11-301G23.1, RP11-384D10.1, RPL12P9, KRTAP1-4, GARIN5B, MKRN6P, RP1-85D24.2, MVD,
RP11-463J7.3, OOSP1P1, OR10G6, RP11-216P16.4, SLX1A, LGALS7, ERF, RP11-822E23.4, ARHGEF1, OR8D4, DUX4L46, BCAN, OR8K5, RP11-88H1.1, RP11-1082I11.2, RP11-958N24.1, RP3-450M14.1, AGRN, PPP1R37, RFPL4AP7, VN1R90P, CR848007.5, AC009238.8, CALHM4, OR7E163P,
BICRA, RP11-499P1.1, KIR3DS1, KMT2B, RPS6P2, H2AB1, MRC2, CTBP1, RP11-688D15.2, AC087163.3, IGLV4-3, CCDC188, MEGF8, CTD-2319I12.3, BNIP3P38, MEX3D, PRELID3BP11, VN1R6P, DUX4L20, DUX4L22, DUX4L23, DUX4L24, DCAF13P2, RP11-745I13.1, RP11-736N17.11

Transcription factor: BARHL1 (BarH like homeobox 1)
